Organism: Danio rerio
Source: FishEnrichr library GO Biological Process GeneRIF Predicted zscore
Set type: genes predicted for the term from their co-expression with genes already linked to it

Genes (92):
actc2 actn2b adgra2 aqp8a.1 avpr1aa bag3 bmp10 cap2 cav1 cdh2 cdh5 csrp1a dtnba dusp6 ednraa efnb2b eng epas1b fermt2 fgf3 flt1 foxc1a gas6 gata4 gata5
gata6 ghrb gna12a heg1 hspb11 hspb7 igf2b igfbp6b il6st itga5 jam3b kank3 kcnh6a kdr ldb2a ldb3a lrp5 lrrc39 ltbp3 macf1a mcamb mef2ca mical2a mical2b mmp15b
msna msrb3 mul2 mustn1b myh10 myo18ab myo1cb myo1ea nkx2-5 notch1b nppa nppb pdlim5a plekha7a plod1a popdc1 popdc2 ppp2r3a rbm24a rnf207b rock2a spry4 tbx20 tbx5a tgfb1a
tgfb2 tgfb3 tie1 tll1 tmem88a tnfrsf1a tnnt2a tpm4a trim63a trpv4 unc45b vclb vgll4b wnt2bb wwtr1 zdhhc16a zeb1b

Set: atrial cardiac muscle cell development (GO:0055014)
